lipid storage
Gallus gallus, Gene Ontology annotations

The accumulation and maintenance in cells or tissues of lipids, compounds soluble in organic solvents but insoluble or sparingly soluble in aqueous solvents. Lipid reserves can be accumulated during early developmental stages for mobilization and utilization at later stages of development.

Identifier: GO:0019915
Synonyms: lipid retention; retention of lipids; sequestration of lipids; storage of lipids
Parent terms: is a nutrient storage
Child terms with annotated genes: lipid droplet formation (9)
Aspect: biological process
Evidence codes: IBA biological aspect of ancestor; IEA electronic annotation

Genes annotated directly (4):
- CD36 (CD36 molecule): involved in, IBA; IEA
- PLIN2 (perilipin 2): involved in, IBA; IEA
- CIDEA (cell death-inducing DFFA-like effector a): involved in, IEA; IBA
- CIDEC (cell death inducing DFFA like effector c): involved in, IBA; IEA

Genes annotated directly: involved in, IEA (8):
LOC107057318, DGAT2, NRIP1, CRY2, ANGPTL3, LDAH, RBP1, LRAT

Genes annotated directly: involved in, IBA (4):
- A0A8V1A4S8
- PLIN3 (perilipin 3)
- PLIN4 (perilipin 4)
- PLIN5 (perilipin 5)

Further genes annotated to more specific terms (8):
CDS1, MOSPD2, PISD, CDS2, ZFYVE1, AUP1, SQLE, DAB2IP
